regulation of dephosphorylation (GO:0035303)
Mus musculus, miEAA, GO Annotations indirect mature

microRNAs (1):
mmu-miR-324-3p
